Organism: Homo sapiens
Source: Enrichr library DisGeNET
Set type: genes associated with a disease
Resource: https://www.disgenet.org

Genes (50):
- PDLIM7 (PDZ and LIM domain 7)
- TNFSF12 (TNF superfamily member 12)
- ATF5 (activating transcription factor 5)
- LYST (lysosomal trafficking regulator)
- CD163 (CD163 molecule)
- HMOX1 (heme oxygenase 1)
- PTPRC (protein tyrosine phosphatase receptor type C)
- PROX1 (prospero homeobox 1)
- MAS1 (MAS1 proto-oncogene, G protein-coupled receptor)
- KRT18 (keratin 18)
- ELP1 (elongator acetyltransferase complex subunit 1)
- CCL4 (C-C motif chemokine ligand 4)
- GZMB (granzyme B)
- PTPN6 (protein tyrosine phosphatase non-receptor type 6)
- ALB (albumin)
- SIRPA (signal regulatory protein alpha)
- CXCL8 (C-X-C motif chemokine ligand 8)
- IL1A (interleukin 1 alpha)
- ITK (IL2 inducible T cell kinase)
- FHL2 (four and a half LIM domains 2)
- TRBV20OR9-2 (T cell receptor beta variable 20/OR9-2 (non-functional))
- IL2 (interleukin 2)
- MAGT1 (magnesium transporter 1)
- STXBP2 (syntaxin binding protein 2)
- IFNG (interferon gamma)
- TFF1 (trefoil factor 1)
- HAX1 (HCLS1 associated protein X-1)
- FHL5 (four and a half LIM domains 5)
- TNF (tumor necrosis factor)
- IRF5 (interferon regulatory factor 5)
- STX11 (syntaxin 11)
- APCS (amyloid P component, serum)
- PRF1 (perforin 1)
- IL16 (interleukin 16)
- UNC13D (unc-13 homolog D)
- P2RX7 (purinergic receptor P2X 7)
- CD47 (CD47 molecule)
- GNLY (granulysin)
- NR0B2 (nuclear receptor subfamily 0 group B member 2)
- IL10 (interleukin 10)
- CCL2 (C-C motif chemokine ligand 2)
- NCAM1 (neural cell adhesion molecule 1)
- XIAP (X-linked inhibitor of apoptosis)
- FHL3 (four and a half LIM domains 3)
- LAMP1 (lysosome associated membrane protein 1)
- MIP (major intrinsic protein of lens fiber)
- SH2D1A (SH2 domain containing 1A)
- IL18 (interleukin 18)
- RAB27A (RAB27A, member RAS oncogene family)
- AP3B1 (adaptor related protein complex 3 subunit beta 1)

Gene list: Lymphohistiocytosis, Hemophagocytic
